# RRP1

Organism: Homo sapiens
Source: miEAA, NPInter mature

microRNAs (6):
- hsa-miR-1298-5p
- hsa-miR-149-3p
- hsa-miR-370-3p
- hsa-miR-423-5p
- hsa-miR-615-3p
- hsa-miR-6893-3p
